Organism: Homo sapiens
Source: RegNetwork

Targets (363):
ACADVL, ACAP3, ACBD6, ADHFE1, ADRA1B, AGAP2-AS1, ALDH6A1, ALOXE3, AMELX, AMOT, ANGPT2, ANKS1B, AP2M1, ARGLU1, ARID1B, ARX, ASPDH, ATP5PF, AUP1, BABAM2-AS1, BAHD1, BARHL2, BASP1-AS1, BCL6, BLOC1S6,
BRD7, BRD9, BTG1, CACNA1C-AS4, CACNA1G-AS1, CADM3, CCDC12, CCDC82, CCNK, CDCA3, CDH2, CDK5RAP2, CES4A, CGB3, CGB5, CGB7, CGB8, CHAD, CHMP1B, CIRBP-AS1, CKB, CLCF1, CLNK, CNOT4, CNPY2,
CNTF, COA5, COL4A3, COPS5, CORO2B, CPEB1-AS1, CRBN, CREB3L3, CREBL2, CSPG4, CTLA4, CUEDC2, CXCL16, CYB5D1, CYB5R1, CYP21A1P, CYP21A2, CYP2A13, CYP2A6, DAB2, DERL3, DLG1, DLG4, DLX5, DMTF1,
DOCK9, DPH3P1, DPH7, DQX1, EMX2OS, ENPP1, EPPK1, ERCC4, ETV1, EXD1, EYA1, FAM131A, FAM135B, FAM53B, FBXO45, FGF23, FGFR1, FGFR1OP2, FILIP1, FMO2, FOXB1, FOXG1, FOXL2NB, FOXQ1, FRMD6-AS1,
FUT2BP, FZD8, GANAB, GJB1, GLCE, GNG11, GNRH1, GPR15, GRIK2, GRIK3, GRINA, H1-4, H2BC5, H3-3A, HAND2, HBP1, HDAC7, HECTD3, HES1, HNRNPDL, HOTAIR, HOXB-AS3, HOXB7, HOXC10, HOXC8,
HOXD10, HSD17B1, HSP90B1, HTRA4, ICMT, IKZF5, IL22, IL27, IL6R, INTS9, IRS4, ISCA2, ITGA1, ITGA9, ITGB8, JMJD8, KCNC3, KCND3, KCNH6, KCNJ16, KCNQ1DN, KEAP1, KIAA0319L, KLF11, KLF3-AS1,
KLHL17, KPNA3, LAMB2P1, LAMTOR2, LHB, LIN54, LINC00314, LINC00486, LINC01619, LINC01686, LINC01829, LINS1, LIX1L, LOC100506422, LOC100507346, LOC339975, LOC606724, LOC644656, LRRC55, MAGI2, MAP4K5, MAZ, MCM3AP-AS1, MEF2C, MFF,
MFN1, MGST1, MIR1247, MIR1538, MIR30A, MIR3127, MIR3652, MIR378D2, MIR4635, MIR4638, MIR4647, MIR4683, MIR4801, MIR5089, MIR548AO, MIR591, MIR9-2, MPO, MRPS25, MSL1, MST1R, MSTN, MXI1, MYCNOS, MYH1,
NCAM1-AS1, NHERF2, NKD1, NKX2-2, NNAT, NPVF, NR1D1, NR2F1, NR2F1-AS1, NR2F2, NRAD1, NRF1, NSD2, OAZ3, OBSL1, OMD, OR6N2, OTP, PALB2, PCDH1, PCDH8, PCED1B-AS1, PCNT, PDE6A, PELO,
PEX7, PFN1, PICART1, PIK3R3, PIM2, PLPPR1, PNKD, PODN, POU3F2, PPFIA4, PPM1B, PPM1L, PPP5D1P, PPT2, PPT2-EGFL8, PRKAG3, PRR34, PRUNE1, PSMB8-AS1, PSMC5, PTP4A3, PTPRO, PUSL1, RASSF10, RBKS,
RCAN3, RDH10, RECK, REP15, RGS1, RHOB, RHOV, RNASE7, RNU6ATAC, RPL12, RPL13AP17, RPL29, RPL8, RPS18, RPS26, RPSAP52, RRM1, RRS1, RSKR, RSRC1, RTN4RL1, S1PR3, SACK1E, SAXO2, SDK1,
SERTAD3, SETD1A, SETD7, SHARPIN, SIX1, SIX2, SIX3, SLC31A2, SLC38A3, SLC39A6, SLC52A2, SLC6A9, SLC9A3-OT1, SLIT2, SLITRK1, SMAD4, SMAD7, SMARCA2, SMCO1, SMIM21, SMIM30, SNORA53, SNORA65, SNORA68, SNORD32A,
SNORD33, SNORD34, SNORD35A, SNORD42A, SNORD4A, SNORD4B, SORBS2, SORBS3, SORT1, SOX30, SP4, ST6GAL1, STAU2-AS1, SYTL2, TCAF2, TGDS, TGIF1, THPO, TIGD5, TM2D3, TM9SF3, TMCC3, TMEM187, TMEM88, TNFRSF13C,
TP63, TPBGL, TPD52L3, TRHDE-AS1, TRIM39, TRIM39-RPP21, TRIML1, TRPV6, TSACC, TTC7A, UBALD2, UBE2Z, UBQLNL, UNCX, USP21, USP27X, VPS35, VWA5B2, WBP2NL, WDR11, WDR44, WWC2, ZBTB39, ZBTB8B, ZCWPW1,
ZDHHC14, ZEB2-AS1, ZFAT, ZFHX4, ZFP36, ZMYND10, ZNF34, ZNG1A, ZNG1B, ZNG1C, ZNG1E, ZNG1F, ZPBP2

Regulator: BPTF (bromodomain PHD finger transcription factor)
